GO term: biosynthetic process
Species: Candidozyma auris
Database: Gene Ontology annotations
Description: A cellular process consisting of the biochemical pathways by which a living organism synthesizes chemical substances. This typically represents the energy-requiring part of metabolism in which simpler substances are transformed into more complex ones.
Identifier: GO:0009058
Synonyms: anabolism; biosynthesis; synthesis
Parent terms: is a metabolic process
Child terms with annotated genes: lipid biosynthetic process (98); peptidyl-hypusine biosynthetic process (2); amino acid biosynthetic process (63); macromolecule biosynthetic process (901); nucleoside triphosphate biosynthetic process (17); deoxyribonucleoside diphosphate biosynthetic process (2); amine biosynthetic process (5); carbohydrate biosynthetic process (22); tetrapyrrole biosynthetic process (20); nucleobase-containing compound biosynthetic process (485); modified amino acid biosynthetic process (25); indole-containing compound biosynthetic process (2); hormone biosynthetic process (1); pteridine-containing compound biosynthetic process (14); flavin-containing compound biosynthetic process (7); peptide biosynthetic process (2); metabolic compound salvage (10); sulfur compound biosynthetic process (32); small molecule biosynthetic process (150); nucleobase biosynthetic process (14); aldehyde biosynthetic process (8); phytochelatin biosynthetic process (1); purine-containing compound biosynthetic process (63); pyridine-containing compound biosynthetic process (21); pyrimidine-containing compound biosynthetic process (25); organophosphate biosynthetic process (138); carbohydrate derivative biosynthetic process (111)
Aspect: biological process
Further genes annotated only to more specific terms: 1215
Evidence codes: IEA electronic annotation

Genes annotated directly: acts upstream of or within, IEA (76):
CJI97_000767, CJI97_002935, CJI97_002927, B9J08_000379, CJI97_004865, B9J08_004909, CJI97_001662, CJI97_005245, CJI97_004951, CJI97_004471, B9J08_004095, CJI97_002548, B9J08_001578, CJI97_002826, B9J08_000460, CJI97_003798, B9J08_002039, B9J08_001887, B9J08_003801, B9J08_003219, CJI97_000261, B9J08_001648, CJI97_000379, CJI97_003428, CJI97_000579,
CJI97_004163, B9J08_000766, B9J08_002683, B9J08_001713, CJI97_004044, CJI97_002735, CJI97_002506, CJI97_005536, CJI97_003386, B9J08_002708, CJI97_002375, B9J08_000260, B9J08_002185, B9J08_004587, CJI97_004185, B9J08_004408, B9J08_002164, B9J08_003724, CJI97_001597, B9J08_002878, B9J08_005319, CJI97_003788, CJI97_000460, CJI97_005403, B9J08_002771,
CJI97_004993, CJI97_003873, B9J08_002032, B9J08_005161, CJI97_002223, CJI97_002021, B9J08_005453, CJI97_003954, CJI97_002586, B9J08_005218, CJI97_005543, B9J08_003531, CJI97_005300, B9J08_000577, CJI97_003294, B9J08_002870, B9J08_003979, B9J08_002478, CJI97_003604, B9J08_003311, CJI97_002230, CJI97_001617, B9J08_005460, B9J08_003882, B9J08_001841,
B9J08_003353
